Gene list: Masoprocol CTD 00006416
Species: Homo sapiens
Database: Enrichr library DSigDB
Set type: genes related to a drug: targets, kinase assay hits, perturbation signatures and literature links
Resource: http://tanlab.ucdenver.edu/DSigDB/DSigDBv1.0/

Genes (66):
TNF FEN1 POLK MMP13 GLS ALDH1A1 VEGFA AR PTGS2 TNFRSF10B CDKN2A UGT1A8 STAT3 TP53 POLH POLB CASP9 VDR ALOX15 IL1B UGT1A1 ALK UGT1A7 RB1 CDH1
MAPK1 TNFSF10 ATXN2 THPO HSD11B2 MYC BAX UGT1A10 ERBB2 FAS MAPK3 CYP2C19 ESR1 HPGD EHMT2 IGF1R ALOX5 JUN MPHOSPH8 AKT1 CYP2D6 GLA CASP10 IGF1 RGS4
ALOX12 NFKB1 HSP90AA1 CCND1 CASP8 POLI CYP2C9 CBX1 SOD2 TDP1 NOS3 FPR1 CASP3 UGT1A9 BID CYP1A2
